Organism: Homo sapiens
Source: DisGeNET, all sources
Class: Finding

Score 0.1 to 0.3 (30):
- ACTB (actin beta)
- CDC6 (cell division cycle 6)
- DVL1 (dishevelled segment polarity protein 1)
- DVL3 (dishevelled segment polarity protein 3)
- FZD2 (frizzled class receptor 2)
- SNHG14 (small nucleolar RNA host gene 14)
- NDN (necdin, MAGE family member)
- ORC1 (origin recognition complex subunit 1)
- ORC4 (origin recognition complex subunit 4)
- SNRPN (small nuclear ribonucleoprotein polypeptide N)
- WNT5A (Wnt family member 5A)
- MKRN3 (makorin ring finger protein 3)
- CDC45 (cell division cycle 45)
- HERC2 (HECT and RLD domain containing E3 ubiquitin protein ligase 2)
- MKRN3-AS1 (MKRN3 antisense RNA 1)
- RAB3GAP1 (RAB3 GTPase activating protein catalytic subunit 1)
- RAB18 (RAB18, member RAS oncogene family)
- BICD2 (BICD cargo adaptor 2)
- ORC6 (origin recognition complex subunit 6)
- NPAP1 (nuclear pore associated protein 1)
- RAB3GAP2 (RAB3 GTPase activating non-catalytic protein subunit 2)
- SETBP1 (SET binding protein 1)
- GMNN (geminin DNA replication inhibitor)
- MAGEL2 (MAGE family member L2)
- CDT1 (chromatin licensing and DNA replication factor 1)
- TBC1D20 (TBC1 domain family member 20)
- PWAR1 (Prader Willi/Angelman region RNA 1)
- SNORD115-1 (small nucleolar RNA, C/D box 115-1)
- PWRN1 (Prader-Willi region non-protein coding RNA 1)
- SNORD116-1 (small nucleolar RNA, C/D box 116-1)

Disease: Hypoplastic labia minora
UMLS: C1849295
